# Catel Manzke syndrome

Organism: Rattus norvegicus
Source: Rat Genome Database disease ontology annotations
Evidence codes: ISO sequence orthology; ISS sequence or structural similarity

A bone disease that is characterized by the Pierre Robin anomaly, which comprises cleft palate, glossoptosis, and micrognathia, and a unique form of bilateral hyperphalangy in which there is an accessory bone inserted between the second metacarpal and its corresponding proximal phalanx, resulting in radial deviation of the index finger and that has material basis in homozygous or compound heterozygous mutation in the TGDS gene on chromosome 13q32.

Genes annotated directly (2):
- Tgds (TDP-glucose 4,6-dehydratase): ISO from OMIM; ISO from ClinVar PMID:25480037; ISS from MouseDO
- Kynu (kynureninase): ISO from ClinVar PMID:25741868

Identifier: DOID:0081122
Synonyms: CATMANS; hyperphalangy-clinodactyly of index finger with Pierre Robin syndrome; Index Finger Anomaly With Pierre Robin Syndrome; MICROGNATHIA DIGITAL SYNDROME; Palatodigital syndrome, Catel-Manzke type; Pierre Robin syndrome with hyperphalangy and clinodactyly
Parent terms: is a bone disease; is a Weissenbacher-Zweymuller syndrome; is a Congenital Hand Deformities
